Gene list: dnai1
Species: Homo sapiens
Database: Harmonizome dataset GeneRIF Biological Term Annotations
Description: dynein, axonemal, intermediate chain 1. This gene encodes a member of the dynein intermediate chain family. The encoded protein is part of the dynein complex in respiratory cilia. The inner- and outer-arm dyneins, which bridge between the doublet microtubules in axonemes, are the force-generating proteins responsible for the sliding movement in axonemes. The intermediate and light chains, thought to form the base of the dynein arm, help mediate attachment and may also participate in regulating dynein activity. Mutations in this gene result in abnormal ciliary ultrastructure and function associated with primary ciliary dyskinesia and Kartagener syndrome. Alternative splicing results in multiple transcript variants. [provided by RefSeq, Jul 2013] (NCBI Entrez Gene Database, 27019)
Set type: biological term
Association: gene-biological term associations from literature-supported statements describing functions of genes
Measurement: association by literature curation

Genes (3):
- DNAI1 (dynein axonemal intermediate chain 1)
- DNAH5 (dynein axonemal heavy chain 5)
- DNAH11 (dynein axonemal heavy chain 11)
